Bungarus flaviceps flaviceps: curated Gene Ontology annotations
Source: UniProt-GOA
Evidence codes: EXP inferred from experiment

extracellular region (cellular component, GO:0005576)
- P15815 (Kappa-flavitoxin): located in, EXP PMID:3408728
- Q7T1R0 (Basic phospholipase A2 beta-bungarotoxin A1 chain): located in, EXP PMID:11738240; located in, EXP PMID:16458338
- Q7T1R1 (Basic phospholipase A2 beta-bungarotoxin A2 chain): located in, EXP PMID:11738240
